Organism: Homo sapiens
Source: Enrichr library Rare Diseases AutoRIF ARCHS4 Predictions
Set type: genes associated with a disease
Resource: https://amp.pharm.mssm.edu/geneshot/

Genes (200):
ABLIM1, ABLIM3, AC013461.1, ACO2, ACSM5, ACTN2, ADAM11, ADCY5, ADGRB2, ADPRHL1, AGXT, AK5, ALDH4A1, ALPK3, ARHGEF25, ASPNAT, ATP1A2, ATP1A3, ATP2A2, ATP2B2, B3GAT1, BCL2L2, BRSK1, BSN, C6,
C8A, C8B, CACNA1C, CADM3, CAMK2A, CAMK2B, CAP2, CASQ2, CDC42BPB, CKMT2, CMYA5, COBL, CORO6, CPB2, CPLX2, CRAT, CSRP3, CTIF, CYP2C9, CYP2J2, DAB2IP, DCAF6, DES, DIRAS1, DKK3,
DLG4, DNAJB2, DNM1, DPYS, DUSP3, EPB41L1, FABP3, FAIM2, FAM163B, FBXO40, FHOD3, FITM1, FXYD1, GABARAPL1, GNAO1, GOT1, GRIN1, HHATL, HJV, HPR, HRC, HSPB7, HSPB8, INPP5A, ITIH1,
ITIH4, JPH2, KCNIP2, KCNJ4, KCNJ9, KCNT1, KIF1B, KIF1C, KIF5A, LDB3, LDHD, LIMS2, LMOD2, LYNX1, MAOB, MAP1A, MAP4, MAPK8IP1, MAPRE3, MAT1A, MB, MCF2L, MEGF8, MFN2, MLIP,
MRAS, MTSS2, MTURN, MYBPC3, MYH7, MYL3, MYO18A, MYOM1, MYOM2, MYOM3, MYOZ2, MYZAP, NCDN, NCS1, NDRG2, NDRG4, NEBL, NFE2L1, NFIC, NGEF, NPY6RP, NRAP, OBSCN, OGDH, OPTN,
ORM2, PACSIN1, PALM2AKAP2, PDE4DIP, PDLIM5, PHYHIP, PINK1, PKD1, PLG, PLN, POPDC2, PPFIA4, PPP1R12B, PPP2R2C, PRKACA, PSD, RAB6B, RBFOX1, RBM24, RCAN2, RP5-1187M17.10, RP5-966M1.6, RYR2, SAMD4A, SCN1B,
SEC16B, SEPTIN5, SHISA4, SLC12A5, SLC17A7, SLC22A1, SLC22A17, SLC25A18, SLC25A23, SLC25A4, SLC2A2, SLC41A1, SLC4A3, SLC6A17, SMPX, SMYD1, SNPH, SNTA1, SORBS1, SORBS2, SORT1, SPEG, SPHKAP, SPTAN1, SPTBN1,
SPTBN4, SRL, STX1B, STXBP1, STYXL2, SVIL, SYN1, SYN2, SYNPO, SYNPO2L, SYP, TACC2, TCAP, TEF, THRA, TNNC1, TOLLIP, TOM1L2, TP53INP2, TPPP, TSPAN9, UNC45B, XIRP1, ZBTB47, ZCCHC24

Set: Long QT syndrome 11
